Organism: Homo sapiens
Source: Gene Ontology annotations
Aspect: cellular component
Evidence codes: IBA biological aspect of ancestor; IDA direct assay; IEA electronic annotation; IEP expression pattern; IMP mutant phenotype; ISS sequence or structural similarity; TAS traceable author statement

Genes annotated directly (25):
- ADCY8 (adenylate cyclase 8): located in, ISS
- ARHGAP44 (Rho GTPase activating protein 44): is active in, IBA; IEA
- BRSK1 (BR serine/threonine kinase 1): located in, TAS PMID:26444684; TAS PMID:27626661; ISS; IEA
- ERC2 (ELKS/RAB6-interacting/CAST family member 2): located in, TAS PMID:15217342; IEA
- FZD3 (frizzled class receptor 3): colocalizes with, IEA
- GAD1 (glutamate decarboxylase 1): is active in, IBA | located in, IEA
- GPER1 (G protein-coupled estrogen receptor 1): located in, ISS
- GRM7 (glutamate metabotropic receptor 7): located in, ISS
- NUFIP1 (nuclear FMR1 interacting protein 1): located in, IEA; ISS PMID:12941608
- PNISR (PNN interacting serine and arginine rich protein): is active in, IBA
- PPFIA1 (PPFI scaffold protein A1): is active in, IBA | located in, TAS PMID:15217342
- PPFIA2 (PPFI scaffold protein A2): is active in, IBA | located in, TAS PMID:15217342
- PPFIA3 (PPFI scaffold protein A3): is active in, IBA; IEA | located in, TAS PMID:15217342
- PPFIA4 (PPFI scaffold protein A4): is active in, IBA | located in, TAS PMID:15217342
- PPFIBP1 (PPFIB scaffold protein 1): is active in, IBA
- PPFIBP2 (PPFIB scaffold protein 2): is active in, IBA
- RIMS1 (regulating synaptic membrane exocytosis 1): located in, TAS PMID:15217342; IEA
- RIMS2 (regulating synaptic membrane exocytosis 2): located in, TAS PMID:15217342; IEA
- RIMS3 (regulating synaptic membrane exocytosis 3): located in, TAS PMID:15217342; IEA
- RIMS4 (regulating synaptic membrane exocytosis 4): located in, TAS PMID:15217342; IEA
- SYP (synaptophysin): is active in, IBA; IEA
- TRIO (trio Rho guanine nucleotide exchange factor): is active in, IDA (part of hippocampal formation) PMID:27907191; IEP (part of hippocampal formation) PMID:27907191; IMP (part of hippocampal formation) PMID:27907191
- UNC13A (unc-13 homolog A): located in, TAS PMID:15217342; ISS; IEA
- UNC13B (unc-13 homolog B): located in, TAS PMID:15217342
- UNC13C (unc-13 homolog C): located in, TAS PMID:15217342

Genes annotated directly: is active in, IEA (6):
- C1QBP (complement C1q binding protein)
- EHD1 (EH domain containing 1)
- FLOT1 (flotillin 1)
- PI4K2A (phosphatidylinositol 4-kinase type 2 alpha)
- SYT1 (synaptotagmin 1)
- TRAPPC4 (trafficking protein particle complex subunit 4)

Genes annotated directly: located in, ISS; IEA (6):
BSN, DAO, EGFLAM, PCLO, RAB3A, TPRG1L

Genes annotated directly: located in, IEA (7):
- GIT1 (GIT ArfGAP 1)
- SLC17A7 (solute carrier family 17 member 7)
- ADORA1 (adenosine A1 receptor)
- SV2A (synaptic vesicle glycoprotein 2A)
- ADORA2A (adenosine A2a receptor)
- SYN1 (synapsin I)
- SLC32A1 (solute carrier family 32 member 1)

Further genes annotated to more specific terms (43):
- ADRA2A (adrenoceptor alpha 2A)
- ATP2B4 (ATPase plasma membrane Ca2+ transporting 4)
- CACNA1A (calcium voltage-gated channel subunit alpha1 A)
- CACNA1D (calcium voltage-gated channel subunit alpha1 D)
- CACNA2D1 (calcium voltage-gated channel auxiliary subunit alpha2delta 1)
- CACNA2D3 (calcium voltage-gated channel auxiliary subunit alpha2delta 3)
- CDH10 (cadherin 10)
- CPLX3 (complexin 3)
- CTBP1 (C-terminal binding protein 1)
- CTNNA2 (catenin alpha 2)
- CTNNB1 (catenin beta 1)
- ERC1 (ELKS/RAB6-interacting/CAST family member 1)
- GABRB1 (gamma-aminobutyric acid type A receptor subunit beta1)
- GPM6A (glycoprotein M6A)
- GRIA1 (glutamate ionotropic receptor AMPA type subunit 1)
- GRIN2D (glutamate ionotropic receptor NMDA type subunit 2D)
- GUCY1B1 (guanylate cyclase 1 soluble subunit beta 1)
- HCN1 (hyperpolarization activated cyclic nucleotide gated potassium channel 1)
- ITGA3 (integrin subunit alpha 3)
- KCNJ8 (potassium inwardly rectifying channel subfamily J member 8)
- KCTD12 (potassium channel tetramerization domain containing 12)
- KCTD16 (potassium channel tetramerization domain containing 16)
- KCTD8 (potassium channel tetramerization domain containing 8)
- LPAR2 (lysophosphatidic acid receptor 2)
- LRFN3 (leucine rich repeat and fibronectin type III domain containing 3)
- NAPA (NSF attachment protein alpha)
- NECTIN1 (nectin cell adhesion molecule 1)
- NRXN1 (neurexin 1)
- NRXN2 (neurexin 2)
- NRXN3 (neurexin 3)
- NTM (neurotrimin)
- NTNG1 (netrin G1)
- NTNG2 (netrin G2)
- OSBPL2 (oxysterol binding protein like 2)
- P2RX1 (purinergic receptor P2X 1)
- P2RY1 (purinergic receptor P2Y1)
- RIMBP2 (RIMS binding protein 2)
- STX11 (syntaxin 11)
- STX19 (syntaxin 19)
- STX1A (syntaxin 1A)
- STX1B (syntaxin 1B)
- STX2 (syntaxin 2)
- SYT11 (synaptotagmin 11)

GO term: presynaptic active zone
A specialized region of the plasma membrane and cell cortex of a presynaptic neuron; encompasses a region of the plasma membrane where synaptic vesicles dock and fuse, and a specialized cortical cytoskeletal matrix.
Identifier: GO:0048786
Synonyms: pre-synaptic active zone; presynaptic specialization
Parent terms: is a cellular anatomical structure; part of presynapse
Child terms with annotated genes: presynaptic active zone membrane (37); presynaptic active zone cytoplasmic component (14)
